Organism: Drosophila melanogaster
Source: Gene Ontology annotations
Aspect: biological process
Evidence codes: IEA electronic annotation; IMP mutant phenotype

Genes annotated directly (8):
- AGO3 (Argonaute 3): involved in, IMP PMID:25049272; IEA
- aub (aubergine): involved in, IMP (has input FB:FBgn0016662; occurs in P granule) PMID:19651888; IEA
- krimp (krimper): involved in, IMP PMID:19651888
- qin (qin): involved in, IMP PMID:22099305
- spn-E (spindle E): involved in, IMP PMID:19651888
- tapas (tapas): involved in, IMP PMID:25287931
- tej (tejas): involved in, IMP PMID:25287931
- twin (twin): involved in, IMP PMID:19651888

GO term: transposable element silencing by piRNA-mediated mRNA destabilization
A transposable element silencing mechanism in which mRNAs transcribed from transposons are targeted for degradation by a Piwi-associated RNA (piRNA).
Identifier: GO:0141009
Synonyms: piRNA-mediated post-transcriptional retrotransposon silencing
Parent terms: is a piRNA-mediated gene silencing by mRNA destabilization; is a transposable element silencing by mRNA destabilization
